Organism: Caenorhabditis elegans
Source: Gene Ontology annotations
Aspect: molecular function
Evidence codes: IBA biological aspect of ancestor; IEA electronic annotation

Genes annotated directly (1):
- faah-1 (Fatty acid amide hydrolase 1): enables, IEA

Genes annotated directly: enables, IEA; IBA (4):
- C10C5.4 (N-acyl-aliphatic-L-amino acid amidohydrolase)
- C10C5.5 (N-acyl-aliphatic-L-amino acid amidohydrolase)
- C10C5.3 (N-acyl-aliphatic-L-amino acid amidohydrolase)
- C06A6.4 (N-acyl-aliphatic-L-amino acid amidohydrolase)

GO term: aminoacylase activity
Catalysis of the reaction: an N-acyl-L-amino acid + H2O = a carboxylate + an L-amino acid.
Identifier: GO:0004046
Parent terms: is a hydrolase activity, acting on carbon-nitrogen (but not peptide) bonds, in linear amides
